primary head vein
Mus musculus, Alliance of Genome Resources curated wild-type expression

Identifier: EMAPA:16242
Parent terms: is a vein
Aspect: anatomical structure

Genes expressed here (10):
- Foxo1 (forkhead box O1): (TS14, knock-in reporter) PMID:21397048
- Ephb1 (Eph receptor B1): (TS15, RNA in situ) PMID:11403717
- Ephb4 (Eph receptor B4): (TS15, RNA in situ) PMID:11403717
- Tek (TEK receptor tyrosine kinase): (TS13, RNA in situ) PMID:1630810
- Egfl7 (EGF-like domain 7): (TS13, RNA in situ) PMID:15162510
- Epha4 (Eph receptor A4): (TS15, RNA in situ) PMID:11403717
- Mmp17 (matrix metallopeptidase 17): (TS13, knock-in reporter) PMID:28926609
- Cd34 (CD34 antigen): (TS13, immunohistochemistry) PMID:9310481
- Efna1 (ephrin A1): (TS12, RNA in situ) PMID:9831653
- Lrfn4 (leucine rich repeat and fibronectin type III domain containing 4): (TS17, RNA in situ) PMID:18848646
